Compound: AS-602868
Species: Homo sapiens
Database: Probes & Drugs

Targets (10):
- RELA (RELA proto-oncogene, NF-kB subunit): cellular pActivity 6.11
- NFKB2 (nuclear factor kappa B subunit 2): cellular pActivity 8.1
- IKBKB (inhibitor of nuclear factor kappa B kinase subunit beta): inhibitor; biochemical pActivity 7.21; drug target
- XPO1 (exportin 1): cellular pActivity 8.46
- RORC (RAR related orphan receptor C): biochemical pActivity 5.25
- FLT3 (fms related receptor tyrosine kinase 3): cellular pActivity 6.21
- FFP: biochemical pActivity 4.2
- NFKB1 (nuclear factor kappa B subunit 1): cellular pActivity 8.1
- CHUK (component of inhibitor of nuclear factor kappa B kinase complex): biochemical pActivity 5.89
- JUN (Jun proto-oncogene, AP-1 transcription factor subunit): cellular pActivity 8.1
